Organism: Gallus gallus
Source: Gene Ontology annotations
Aspect: cellular component
Evidence codes: IEA electronic annotation

Genes annotated directly (2):
- LDHA (lactate dehydrogenase A): located in, IEA
- TSGA10 (testis specific 10): located in, IEA

GO term: sperm fibrous sheath
A cytoskeletal structure surrounding the axoneme and outer dense fibers of the sperm flagellum. Consists of two longitudinal columns connected by closely arrayed semicircular ribs that assemble from distal to proximal throughout spermiogenesis. The fibrous sheath probably influences the degree of flexibility, plane of flagellar motion, and the shape of the flagellar beat.
Identifier: GO:0035686
Synonyms: flagellar fibrous sheath; flagellum fibrous sheath
Parent terms: is a cellular anatomical structure; part of sperm flagellum
